Organism: Homo sapiens
Source: Gene Ontology annotations
Aspect: molecular function
Evidence codes: IEA electronic annotation

Genes annotated directly (3):
- BAK1 (BCL2 antagonist/killer 1): enables, IEA
- BOK (BCL2 family apoptosis regulator BOK): enables, IEA
- MCL1 (MCL1 apoptosis regulator, BCL2 family member): enables, IEA

Further genes annotated to more specific terms (5):
- RACK1 (receptor for activated C kinase 1)
- IRGM (immunity related GTPase M)
- BCL2L1 (BCL2 like 1)
- BCL2 (BCL2 apoptosis regulator)
- BAX (BCL2 associated X, apoptosis regulator)

GO term: BH domain binding
Binding to a Bcl-2 homology (BH) protein domain. Bcl-2-related proteins share homology in one to four conserved regions designated the Bcl-2 homology (BH) domains BH1, BH2, BH3 and BH4. These domains contribute at multiple levels to the function of these proteins in cell death and survival. Anti-apoptotic members of the Bcl-2 family have four BH domains (BH1-BH4). Pro-apoptotic members have fewer BH domains.
Identifier: GO:0051400
Synonyms: Bcl-2 homology domain binding
Parent terms: is a protein domain specific binding
Child terms with annotated genes: BH3 domain binding (6)
